Structure: cerebral aqueduct
Species: Mus musculus
Database: Alliance of Genome Resources curated wild-type expression
Identifier: EMAPA:17795
Parent terms: part of midbrain
Aspect: anatomical structure

Genes expressed here (24):
- Aldoc (aldolase C, fructose-bisphosphate): (TS22, RNA in situ) PMID:17626619
- Atp1a2 (ATPase, Na+/K+ transporting, alpha 2 polypeptide): (TS24, RNA in situ) PMID:8203495
- Atp1a3 (ATPase, Na+/K+ transporting, alpha 3 polypeptide): (TS24, RNA in situ) PMID:8203495
- Ccdc39 (coiled-coil domain containing 39): (TS26, immunohistochemistry) PMID:29317443
- Cfap206 (cilia and flagella associated protein 206): (TS24, RNA in situ) PMID:32376681
- Cpne5 (copine V): (TS21, RNA in situ) PMID:18614158; (TS22, immunohistochemistry) PMID:18614158
- Dmrta2 (doublesex and mab-3 related transcription factor like family A2): (TS26, RNA in situ) PMID:41630050
- Efna5 (ephrin A5): (TS24, immunohistochemistry) PMID:19576892; (TS24, immunohistochemistry) PMID:20738842; 1 more
- Fjx1 (four jointed box 1): (TS27, RNA in situ) PMID:10072791
- Foxj1 (forkhead box J1): (TS21, RNA in situ) PMID:9096351
- Gas1 (growth arrest specific 1): (TS27, RNA in situ) PMID:11231094
- Gdf10 (growth differentiation factor 10): (TS28, RNA in situ) PMID:10767089
- H2-M3 (histocompatibility 2, M region locus 3): (TS24, RNA in situ) PMID:26040564
- Hes1 (hes family bHLH transcription factor 1): (TS28, immunohistochemistry) PMID:23630292
- Ifitm1 (interferon induced transmembrane protein 1): (TS21, knock-in reporter) PMID:23115618
- Lsamp (limbic system-associated membrane protein): (TS23, knock-in reporter) PMID:24633737
- Notch1 (notch 1): (TS28, immunohistochemistry) PMID:23630292
- Plagl1 (pleiomorphic adenoma gene-like 1): (TS22, RNA in situ) PMID:11578877; (TS24, RNA in situ) PMID:11578877; 1 more
- Plat (plasminogen activator, tissue): (TS25, RNA in situ) PMID:8801257
- Rnd3 (Rho family GTPase 3): (TS28, immunohistochemistry) PMID:23630292
- Sparc (secreted acidic cysteine rich glycoprotein): (TS21, immunohistochemistry) PMID:18366138
- Tnk2 (tyrosine kinase, non-receptor, 2): (TS27, RNA in situ) PMID:16750431; (TS28, RNA in situ) PMID:16750431; 2 more
- Trmt1l (tRNA methyltransferase 1 like): (TS28, knock-in reporter) PMID:17198746
- Zfp24 (zinc finger protein 24): (TS27, RNA in situ) PMID:18096443
